Organism: Candida parapsilosis CDC317
Source: Gene Ontology annotations
Aspect: molecular function
Evidence codes: IEA electronic annotation

Genes annotated directly (2):
- SNP3 (Sm-like protein): contributes to, IEA
- SMX4 (U4/U6-U5 snRNP complex subunit): contributes to, IEA

Genes annotated directly: enables, IEA (4):
- CPAR2_502040 (Sm-like protein)
- CPAR2_601900 (uncharacterized protein)
- CPAR2_700210 (RNA-binding protein)
- LSM6 (U4/U6-U5 snRNP complex subunit)

GO term: poly(U) RNA binding
Binding to a sequence of uracil residues in an RNA molecule.
Identifier: GO:0008266
Synonyms: poly(U) binding
Parent terms: is a poly-pyrimidine tract binding
